# Autoimmune hemolytic anemia

Organism: Homo sapiens
Source: Enrichr library Rare Diseases AutoRIF ARCHS4 Predictions
Set type: genes associated with a disease
Resource: https://amp.pharm.mssm.edu/geneshot/

Genes (200):
ACSL1, ADAM8, ADGRE5, ADORA2A, AKNA, ALOX5, ANXA11, AP5B1, APBB1IP, APOBR, APOL3, ARAP1, ARHGAP25, ARHGAP27, ARHGAP30, ARHGAP4, ARHGAP45, ARHGEF1, ARHGEF2, ARID5A, ARPC1B, ARRB2, BCL3, CCDC88B, CCR1,
CCR5, CD4, CD48, CD53, CD68, CDC42SE1, CORO1A, CORO7, CRTC2, CSK, CTDSP1, CTSH, CTSS, CTSZ, CYBA, CYTH1, CYTH4, DENND1C, DENND4B, DHX58, DNM2, DOCK2, EFHD2, EHBP1L1, EHD1,
ELF4, ELL, EML3, FBRS, FCGRT, FERMT3, FGR, FMNL1, FURIN, GAK, GBP2, GMIP, GNAI2, GPSM3, GRAMD1A, GRK2, GRK6, GRN, HCK, HCLS1, HLA-A, HLA-B, HLA-C, HLA-E, IKZF1,
IL10RA, IL16, IL4R, IL6R, IRF1, IRF5, IRF9, ISG20, ISY1-RAB43, ITGAX, JAK3, KHNYN, KIAA0040, KLF13, LAPTM5, LCP1, LCP2, LGALS9, LILRB1, LILRB2, LILRB3, LITAF, LRCH4, LSP1, LYN,
MAN2B1, MAPKAPK2, MGAT1, MLLT6, MOB3A, MOB3C, MX2, MYD88, MYO1G, MYO9B, NADK, NBEAL2, NCF1, NCF1B, NCF1C, NCF2, NCKAP1L, NFKB1, NFKB2, NINJ1, NLRC5, NOD2, NUCB1, OGFR, OSCAR,
PARP10, PARP12, PIK3AP1, PIK3CD, PIK3R5, PILRA, PLCB2, PLEKHO2, PPM1M, PPP1R18, PPP6R1, PRKCD, PSD4, PTK2B, PTPN6, RAC2, RAPGEF1, RASAL3, RASSF5, RELB, RHOG, RIN3, RNF19B, RPS6KA1, RUNX3,
RXRA, SASH3, SBNO2, SELPLG, SH3BP1, SHFL, SIGLEC9, SIPA1, SLC15A3, SMAP2, SPI1, SQOR, STAT5A, STAT5B, STAT6, STK40, STX11, STXBP2, SUN2, TAP1, TBC1D2B, TCIRG1, TEP1, TFEB, TGFB1,
THEMIS2, TICAM1, TLR2, TMBIM1, TMC6, TMEM127, TNFAIP2, TNFRSF14, TNFRSF1B, TNIP1, TOM1, TPP1, TRAF1, TRIM25, TYK2, TYMP, UNC13D, UNC93B1, VASP, VAV1, VSIR, WAS, WDR81, WIPF1, ZC3H12A
